microRNA set: hormone-mediated signaling pathway (GO:0009755)
Species: Homo sapiens
Database: miEAA, GO Annotations indirect mature

microRNAs (439):
hsa-miR-22-3p hsa-miR-615-5p hsa-miR-7974 hsa-miR-4704-3p hsa-miR-548ae-3p hsa-miR-493-5p hsa-miR-4418 hsa-miR-4307 hsa-miR-510-3p hsa-miR-6870-5p hsa-miR-107 hsa-miR-302a-3p hsa-miR-6808-5p hsa-miR-613 hsa-miR-4270 hsa-miR-31-5p hsa-miR-3683 hsa-miR-6747-3p hsa-miR-6826-3p hsa-miR-519e-5p hsa-miR-1233-5p hsa-miR-4697-5p hsa-miR-6795-3p hsa-miR-4276 hsa-miR-4295
hsa-miR-548j-3p hsa-miR-183-5p hsa-miR-30c-5p hsa-miR-7106-5p hsa-miR-6077 hsa-miR-519a-3p hsa-miR-4651 hsa-miR-3150a-3p hsa-miR-4731-5p hsa-miR-412-3p hsa-miR-515-5p hsa-miR-545-5p hsa-miR-6756-5p hsa-miR-892b hsa-miR-7702 hsa-miR-4524b-3p hsa-miR-519d-3p hsa-miR-19b-3p hsa-miR-653-5p hsa-miR-6869-5p hsa-miR-608 hsa-miR-6733-5p hsa-miR-9-5p hsa-miR-1305 hsa-miR-1343-5p
hsa-miR-3658 hsa-miR-124-3p hsa-miR-330-3p hsa-miR-6792-5p hsa-miR-6780b-5p hsa-miR-320a-3p hsa-miR-6773-3p hsa-miR-4510 hsa-miR-4458 hsa-miR-4697-3p hsa-miR-202-3p hsa-miR-3689c hsa-miR-4647 hsa-miR-16-2-3p hsa-miR-509-3-5p hsa-miR-20a-5p hsa-miR-4258 hsa-let-7g-5p hsa-miR-320c hsa-miR-149-3p hsa-miR-4667-3p hsa-miR-30d-5p hsa-miR-3680-3p hsa-miR-19a-3p hsa-miR-891a-3p
hsa-miR-1182 hsa-miR-4667-5p hsa-miR-4753-3p hsa-miR-578 hsa-miR-4632-5p hsa-let-7f-5p hsa-miR-6825-5p hsa-miR-3616-3p hsa-miR-373-3p hsa-miR-6817-5p hsa-miR-3185 hsa-miR-9-3p hsa-miR-7111-5p hsa-miR-125a-5p hsa-miR-30b-5p hsa-miR-3671 hsa-miR-942-5p hsa-miR-6129 hsa-miR-601 hsa-miR-7154-3p hsa-miR-708-5p hsa-miR-130a-3p hsa-miR-298 hsa-miR-328-5p hsa-miR-3689b-3p
hsa-let-7e-5p hsa-miR-4793-3p hsa-miR-3196 hsa-miR-4734 hsa-miR-4747-5p hsa-miR-3130-3p hsa-miR-548aa hsa-miR-5693 hsa-let-7i-5p hsa-miR-4722-3p hsa-miR-6756-3p hsa-miR-27b-3p hsa-miR-302e hsa-miR-6757-5p hsa-miR-136-5p hsa-miR-3681-3p hsa-miR-6847-5p hsa-miR-1277-5p hsa-miR-302d-3p hsa-miR-1321 hsa-miR-6764-3p hsa-miR-570-5p hsa-miR-7703 hsa-miR-331-3p hsa-miR-6843-3p
hsa-miR-141-3p hsa-let-7c-5p hsa-miR-3611 hsa-miR-4473 hsa-miR-548ap-3p hsa-miR-4441 hsa-miR-3940-3p hsa-miR-30c-2-3p hsa-miR-106a-5p hsa-miR-519c-3p hsa-miR-335-3p hsa-miR-6769a-3p hsa-miR-4797-3p hsa-miR-92a-3p hsa-miR-4789-5p hsa-miR-6788-5p hsa-miR-29b-3p hsa-miR-3175 hsa-miR-765 hsa-miR-561-3p hsa-let-7a-5p hsa-miR-3613-3p hsa-miR-3688-5p hsa-miR-4467 hsa-miR-33a-3p
hsa-miR-130b-3p hsa-miR-509-5p hsa-miR-6515-3p hsa-miR-596 hsa-miR-3605-3p hsa-miR-4707-3p hsa-miR-525-5p hsa-miR-186-5p hsa-miR-138-5p hsa-miR-6806-3p hsa-miR-6801-5p hsa-miR-1976 hsa-miR-34a-5p hsa-miR-10a-5p hsa-miR-92b-3p hsa-miR-4723-5p hsa-miR-520e-3p hsa-miR-8085 hsa-miR-8089 hsa-miR-6851-5p hsa-miR-155-5p hsa-miR-7-5p hsa-miR-4724-3p hsa-miR-4755-3p hsa-miR-145-5p
hsa-miR-1273c hsa-miR-488-5p hsa-miR-150-5p hsa-miR-6885-5p hsa-miR-4662b hsa-miR-6083 hsa-miR-3180 hsa-miR-802 hsa-miR-103a-3p hsa-miR-4789-3p hsa-miR-3691-3p hsa-miR-4487 hsa-miR-146b-5p hsa-miR-450b-5p hsa-miR-548ai hsa-miR-3928-5p hsa-miR-6739-5p hsa-miR-4468 hsa-miR-3119 hsa-miR-335-5p hsa-miR-548aj-3p hsa-miR-146a-5p hsa-miR-573 hsa-miR-3174 hsa-miR-6837-3p
hsa-miR-607 hsa-miR-20b-5p hsa-miR-4668-5p hsa-miR-6754-5p hsa-miR-1-3p hsa-miR-3663-5p hsa-miR-1178-5p hsa-miR-205-3p hsa-miR-148b-3p hsa-miR-4436b-3p hsa-miR-484 hsa-miR-6848-3p hsa-miR-127-5p hsa-miR-122-3p hsa-miR-18a-5p hsa-miR-548aq-3p hsa-miR-6783-5p hsa-miR-130b-5p hsa-miR-216a-3p hsa-miR-25-3p hsa-miR-135b-3p hsa-miR-6846-5p hsa-miR-30d-3p hsa-miR-3960 hsa-miR-223-5p
hsa-miR-574-3p hsa-miR-6816-5p hsa-miR-301a-3p hsa-miR-3158-5p hsa-miR-520a-5p hsa-miR-548ag hsa-miR-6130 hsa-miR-93-5p hsa-miR-2681-5p hsa-miR-185-3p hsa-miR-877-5p hsa-miR-605-3p hsa-miR-6779-5p hsa-miR-6891-5p hsa-miR-181c-5p hsa-miR-6833-3p hsa-miR-6735-5p hsa-miR-218-5p hsa-miR-557 hsa-miR-6824-3p hsa-miR-5692a hsa-miR-627-5p hsa-miR-520c-3p hsa-miR-3666 hsa-miR-3614-3p
hsa-miR-34c-5p hsa-miR-99a-5p hsa-miR-5006-5p hsa-miR-194-3p hsa-miR-549a-3p hsa-miR-4728-5p hsa-miR-548c-3p hsa-miR-4699-5p hsa-miR-3127-3p hsa-miR-497-5p hsa-miR-4671-3p hsa-miR-940 hsa-miR-1256 hsa-miR-195-5p hsa-miR-519b-3p hsa-miR-21-5p hsa-miR-4500 hsa-miR-372-3p hsa-miR-3616-5p hsa-miR-196b-5p hsa-miR-562 hsa-miR-6768-3p hsa-miR-548d-5p hsa-miR-6766-5p hsa-miR-5697
hsa-miR-6878-5p hsa-miR-15a-5p hsa-miR-6749-3p hsa-miR-548am-3p hsa-miR-215-3p hsa-miR-6838-5p hsa-miR-3202 hsa-miR-548ba hsa-miR-4426 hsa-miR-30c-1-3p hsa-miR-8072 hsa-miR-6887-3p hsa-miR-507 hsa-miR-6732-5p hsa-miR-3678-5p hsa-miR-4297 hsa-miR-192-5p hsa-miR-3153 hsa-miR-215-5p hsa-miR-6883-5p hsa-miR-6799-5p hsa-miR-15b-5p hsa-miR-6893-5p hsa-miR-33a-5p hsa-miR-375-3p
hsa-miR-1292-3p hsa-miR-181b-5p hsa-miR-27a-3p hsa-miR-206 hsa-miR-152-3p hsa-miR-4753-5p hsa-miR-4257 hsa-miR-4279 hsa-miR-3692-3p hsa-let-7b-5p hsa-miR-4741 hsa-miR-766-3p hsa-miR-520d-3p hsa-miR-30a-3p hsa-miR-6782-3p hsa-miR-513a-5p hsa-miR-6848-5p hsa-miR-4795-5p hsa-miR-4769-3p hsa-miR-6134 hsa-miR-1236-3p hsa-miR-513a-3p hsa-miR-3925-3p hsa-miR-615-3p hsa-miR-4278
hsa-miR-6133 hsa-miR-6754-3p hsa-miR-6879-5p hsa-miR-100-5p hsa-miR-7854-3p hsa-miR-181a-5p hsa-miR-2276-5p hsa-miR-5196-5p hsa-miR-3180-5p hsa-miR-466 hsa-miR-3173-3p hsa-miR-424-5p hsa-miR-197-3p hsa-miR-27a-5p hsa-miR-128-3p hsa-miR-376c-3p hsa-miR-574-5p hsa-miR-3689d hsa-miR-548ah-3p hsa-miR-6805-5p hsa-miR-5002-3p hsa-miR-30a-5p hsa-miR-6780a-5p hsa-miR-6778-5p hsa-miR-548x-3p
hsa-miR-30b-3p hsa-miR-4264 hsa-miR-182-5p hsa-miR-4725-3p hsa-miR-6516-3p hsa-miR-5581-5p hsa-miR-6127 hsa-miR-139-5p hsa-miR-10b-5p hsa-miR-744-5p hsa-miR-5004-5p hsa-miR-4716-3p hsa-miR-5195-3p hsa-miR-4325 hsa-miR-4756-5p hsa-miR-129-5p hsa-miR-302b-3p hsa-miR-143-5p hsa-miR-5580-3p hsa-miR-6867-5p hsa-miR-4271 hsa-miR-140-3p hsa-miR-223-3p hsa-miR-1273h-5p hsa-miR-6794-5p
hsa-miR-486-3p hsa-miR-6763-5p hsa-miR-30e-3p hsa-miR-3659 hsa-miR-4768-5p hsa-miR-423-3p hsa-miR-520a-3p hsa-let-7d-5p hsa-miR-660-3p hsa-miR-4675 hsa-miR-3180-3p hsa-miR-520b-3p hsa-miR-3139 hsa-miR-1237-5p hsa-miR-891b hsa-miR-5011-5p hsa-miR-6731-5p hsa-miR-1304-5p hsa-miR-4779 hsa-miR-548m hsa-miR-501-5p hsa-miR-6809-3p hsa-miR-4739 hsa-miR-494-3p hsa-miR-4488
hsa-miR-346 hsa-miR-759 hsa-miR-7152-3p hsa-miR-6797-5p hsa-miR-26b-5p hsa-miR-6785-5p hsa-miR-511-3p hsa-miR-939-5p hsa-miR-30e-5p hsa-miR-3689a-3p hsa-miR-378g hsa-miR-570-3p hsa-miR-132-3p hsa-miR-302c-3p hsa-miR-301b-3p hsa-miR-6499-3p hsa-miR-454-3p hsa-miR-320e hsa-miR-148a-3p hsa-miR-3121-5p hsa-miR-3714 hsa-miR-6089 hsa-miR-520f-3p hsa-miR-6727-3p hsa-miR-548t-3p
hsa-miR-4643 hsa-miR-7843-5p hsa-miR-16-5p hsa-miR-509-3p hsa-miR-1263 hsa-miR-4700-5p hsa-miR-28-5p hsa-miR-488-3p hsa-miR-1249-5p hsa-miR-190a-3p hsa-miR-5698 hsa-miR-4717-5p hsa-miR-889-3p hsa-miR-98-5p
